Gene set: CDK5R1
Species: Homo sapiens
Database: Enrichr library BioPlex 2017
Set type: proteins that physically interact with the named protein or belong to its complex
Resource: http://bioplex.hms.harvard.edu/

Genes (11):
- HMGCS1 (3-hydroxy-3-methylglutaryl-CoA synthase 1)
- RSPRY1 (ring finger and SPRY domain containing 1)
- UBXN1 (UBX domain protein 1)
- CDK5 (cyclin dependent kinase 5)
- UBE2T (ubiquitin conjugating enzyme E2 T)
- CDK2 (cyclin dependent kinase 2)
- DENR (density regulated re-initiation and release factor)
- MVB12A (multivesicular body subunit 12A)
- PLPBP (pyridoxal phosphate binding protein)
- MMAB (metabolism of cobalamin associated B)
- TPM2 (tropomyosin 2)
